Transcription factor: ZNF180 (zinc finger protein 180)
Species: Homo sapiens
Database: ChEA3 tissue library, muscle
Content: genes co-expressed with the factor in samples of this tissue

Co-expressed genes (300):
LIN54 ZNF845 ZFP37 ZNF184 TOPORS ZNF260 ZNF112 ETAA1 ZNF92 ZNF28 BRCA2 ZNF724 RBM27 CEP295 GEN1 ZZZ3 MSANTD4 TRUB1 CDC27 ZBTB6 ZNF45 CMTR2 VMA21 TRIM59 WDR76
ZBTB41 KIF20B TRAPPC6B PALB2 SMARCAD1 NBN POLQ GABPA TEX10 AGGF1 TENT4B ZBTB24 ODAD2 POLR2B LRRC58 WAPL PRPF40A ZNF616 CCDC18 MIS18BP1 CEP78 DDX20 POT1 STIL KBTBD6
PLEKHA8P1 ZNF614 TBK1 WDR3 CHML POLR1F ZNF615 ZNF107 ZSCAN12 ZNF136 ZNF354C RNGTT PARPBP SLF1 KNL1 GTF2A1 BBS10 PRAMEF19 INTS2 EIF2S1 ZMYM1 MTERF1 NOL11 RIOK2 SMC6
SPAST ZNF329 EXOC5 PPP4R2 WDHD1 FANCM CENPL CHEK1 SOCS4 RO60 DR1 BCLAF1 PKN2 SP3 AMD1 CPSF2 RAD54B CEP97 ESCO2 TGS1 KIF14 KIF18A PGGT1B BNIP2 ECT2
MOB1A CIP2A TMEM184C GTF2E1 MFAP3 SMARCA5 ZNF613 DIS3 FANCB AGPS DDX52 ZFP1 MATR3 EDRF1 SUV39H2 RBBP9 KATNAL1 MFN1 RGS17 ZNF654 CHUK PAPOLG TRMT5 GOPC BRCA1
RBAK GPATCH11 YARS2 CCNT1 RLIM CENPE SMU1 HELLS NDC80 ZNF90P1 ZNF836 VIRMA HSPA4 SRBD1 LRRC40 CCP110 UHMK1 SET CCDC15 ZNF701 ZIK1 NAA15 ATMIN CEP135 ZNF304
GTF2H3 DHX8 TAF2 TIGD2 CNTLN C1GALT1 SEC22C PHF14 RAP2A WASHC4 PAFAH1B2 DBF4 C21orf91 CGAS SKIC3 ERI2 PDZD8 TOPBP1 AQR CEP162 DCAF17 RPS6KC1 SGO2 RAD18 ARMCX5
AFG2A PRELID3B ASPM FOXN2 R3HCC1L NKAPD1 ZNF569 OTUD6B ZNF473 ING3 SUZ12 BAG5 G3BP1 YME1L1 ERCC6L2 DHX29 UTP20 NUP155 MASTL NOC3L IRAK4 ZNF182 MPHOSPH9 UBA6 NUP35
FBXO28 AKAP10 ATR GAS2L3 MCM9 ZNF468 MED17 CENPI AEBP2 CCDC88A RNF6 POLK EXOC1 ZMYM4 ZNF699 BRIP1 NCBP1 ZNF813 FIGNL1 GRPEL2 CTDSPL2 RFWD3 SASS6 KIF15 DHX57
NCAPG UMPS PHF20L1 WDR5B ASB7 TASOR TTC5 ROCK1 ABCE1 HMMR SLK SHOC2 LIN7C ATP11B ZUP1 SEPTIN14P12 TFAM TPR SLC35A5 MDS2 ARHGAP11A GAPDHP15 TNPO1 PDS5A DCK
ATG5 EPC2 MYBL1 ZNF596 CLSPN SNAPC1 SBNO1 NUDCD1 EMBP1 RP4-597J3.1 RBMXL1 TMX1 CENPF BAZ1B DBR1 XRCC6P2 ZP2 FBXO33 EXOSC9 GINS1 SLC30A9 ZNF816 SECISBP2L ZKSCAN5 HSP90AA2P
HNRNPA1P7 CEP44 ZBTB1 UTP23 CREB1 SACM1L OTULIN CENPQ ACAP2 NEK2 NUP54 PLK4 UGT2B4 RP11-144L1.8 ZNF736 DCLRE1A CSNK1G3 TBC1D31 ZSCAN20 RP11-598P20.3 GCC2 VRK2 METTL4 SMC4 PALS1
